Organism: Rattus norvegicus
Source: miEAA, GO Annotations indirect mature

microRNAs (4):
rno-miR-34a-5p, rno-miR-15b-5p, rno-miR-1-3p, rno-miR-16-5p

microRNA set: negative regulation of cellular pH reduction (GO:0032848)
